# ILOPROST

Organism: Homo sapiens
Source: Harmonizome dataset DGIdb Drug Targets 2026
Set type: drug
Association: protein-drug associations by data aggregation and curation
Measurement: association by data aggregation

Genes (9):
PTGIR, PTGER1, PTGER3, PTGFR, PTGER2, PTGDR, TBXA2R, PTGER4, PPARA

Link: https://dgidb.org/results?searchType=drug&searchTerms=ILOPROST
